Organism: Canis lupus familiaris
Source: Gene Ontology annotations
Aspect: biological process
Evidence codes: IEA electronic annotation

Genes annotated directly (3):
- PRKCG (protein kinase C gamma): involved in, IEA
- SCN11A (sodium voltage-gated channel alpha subunit 11): involved in, IEA
- TMEM45B (transmembrane protein 45B): involved in, IEA

Further genes annotated to more specific terms (6):
- THBS4 (thrombospondin 4)
- SCN3A (sodium voltage-gated channel alpha subunit 3)
- LPAR5 (lysophosphatidic acid receptor 5)
- SLC45A4 (solute carrier family 45 member 4)
- SCN10A (sodium voltage-gated channel alpha subunit 10)
- MTOR (mechanistic target of rapamycin kinase)

GO term: response to pain
Any process that results in a change in state or activity of a cell or an organism (in terms of movement, secretion, enzyme production, gene expression, etc.) as a result of a pain stimulus. Pain stimuli cause activation of nociceptors, peripheral receptors for pain, include receptors which are sensitive to painful mechanical stimuli, extreme heat or cold, and chemical stimuli.
Identifier: GO:0048265
Synonyms: physiological response to pain
Parent terms: is a multicellular organismal response to stress
Child terms with annotated genes: behavioral response to pain (7)
